[Leu31,Pro34]-Neuropeptide Y (porcine)
Homo sapiens, Probes & Drugs

Targets (4):
- NPY1R (neuropeptide Y receptor Y1): biochemical pActivity 9.28
- NPY2R (neuropeptide Y receptor Y2): biochemical pActivity 9.64
- NPY4R (neuropeptide Y receptor Y4): biochemical pActivity 9.8
- NPY5R (neuropeptide Y receptor Y5): biochemical pActivity 8.38
